Gene list: Sonoda syndrome
Species: Homo sapiens
Database: Enrichr library Rare Diseases AutoRIF ARCHS4 Predictions
Set type: genes associated with a disease
Resource: https://amp.pharm.mssm.edu/geneshot/

Genes (200):
ABCA7, ABTB1, ACSL1, ADAM8, ADCY7, ADGRE2, ADGRE5, AKNA, ALOX5, AOAH, AP5B1, APBB1IP, APOBR, AQP9, ARAP1, ARHGAP27, ARHGAP30, ARHGAP4, ARHGAP45, ARHGAP9, ARHGEF1, ARHGEF11, ARHGEF2, ARRB2, ATG16L2,
BCL3, BCL6, C5AR1, CCDC88B, CCR1, CDC42SE1, CEACAM3, CFP, CHST15, CORO1A, CSF2RB, CSK, CTDSP1, CTSS, CYTH1, CYTH4, DENND4B, DNM2, DOCK2, DOK3, DPEP2, EFHD2, EHBP1L1, ELF4, ELL,
EVI2B, FBRS, FCGRT, FGD3, FGR, FMNL1, FPR1, FPR2, GAK, GBP2, GLT1D1, GMIP, GNAI2, GPSM3, GRK2, GRK6, HCK, HCLS1, HELZ2, HLA-A, HLA-B, HLA-C, HLA-E, HRH2, IGF2R,
IL10RA, IL17RA, IL4R, IL6R, IQSEC1, IRF1, ISY1-RAB43, ITGAX, KDM6B, KHNYN, KLF13, LAPTM5, LCP1, LGALS9, LILRA6, LILRB2, LILRB3, LITAF, LRCH4, LRP10, LRRC25, LSP1, LYN, MAN2B1, MAP3K3,
MAPKAPK2, MCL1, MGAT1, MMP25, MOB3A, MPEG1, MX2, MYO1F, MYO1G, MYO9B, N4BP1, NADK, NBEAL2, NCF1, NCF1B, NCF1C, NCF2, NCF4, NCKAP1L, NFAM1, NFKB2, NINJ1, NLRC5, NOD2, OGFR,
OSCAR, P2RY13, PARP10, PBX2, PIK3R5, PILRA, PLCB2, PLEKHO2, PPM1M, PPP1R18, PRKCD, PTAFR, PTK2B, PTPN6, R3HDM4, RAPGEF1, RARA, RASSF2, RASSF5, RELB, RHOG, RIN3, RNF19B, RPS6KA1, RXRA,
SBNO2, SECTM1, SELPLG, SH3BP1, SIGLEC5, SIGLEC9, SIPA1, SIRPA, SIRPB1, SIRPB2, SLC12A9, SLC15A3, SMAP2, SPI1, STAT5B, STAT6, STK40, STX11, STXBP2, SUN2, TAP1, TBC1D2B, TCIRG1, TEP1, TFEB,
TGFB1, THEMIS2, TLN1, TLR2, TLR8, TMEM127, TNFAIP2, TNFRSF10C, TNFRSF14, TNFRSF1B, TNIP1, TRAPPC14, TRIM25, TYK2, TYMP, UNC93B1, VASP, VSIR, WAS, WDR81, WDTC1, WIPF1, XPO6, ZDHHC18, ZNF710
